Organism: Dictyostelium discoideum
Source: Gene Ontology annotations
Aspect: biological process
Evidence codes: IBA biological aspect of ancestor; IEA electronic annotation

Genes annotated directly (1):
- DDB_G0274209 (hypothetical protein): involved in, IEA

Genes annotated directly: involved in, IBA (4):
aqpA, wacA, DDB_G0290691, DDB_G0279443

GO term: water transport
The directed movement of water (H2O) into, out of or within a cell, or between cells, by means of some agent such as a transporter or pore.
Identifier: GO:0006833
Parent terms: is a fluid transport
